Gene list: Triglyceride Biosynthesis
Species: Homo sapiens
Database: Harmonizome dataset Reactome Pathways 2014
Description: The chemical reactions and pathways resulting in the formation of a triglyceride, any triester of glycerol. (Gene Ontology, GO_0019432)
Link: http://www.reactome.org/PathwayBrowser/#/R-HSA-75109
Set type: pathway

Genes (42):
- ACACA (acetyl-CoA carboxylase alpha)
- ACLY (ATP citrate lyase)
- ACSL1 (acyl-CoA synthetase long chain family member 1)
- ACSL3 (acyl-CoA synthetase long chain family member 3)
- ACSL4 (acyl-CoA synthetase long chain family member 4)
- ACSL5 (acyl-CoA synthetase long chain family member 5)
- ACSL6 (acyl-CoA synthetase long chain family member 6)
- AGPAT1 (1-acylglycerol-3-phosphate O-acyltransferase 1)
- AGPAT2 (1-acylglycerol-3-phosphate O-acyltransferase 2)
- AGPAT3 (1-acylglycerol-3-phosphate O-acyltransferase 3)
- AGPAT4 (1-acylglycerol-3-phosphate O-acyltransferase 4)
- AGPAT5 (1-acylglycerol-3-phosphate O-acyltransferase 5)
- DGAT1 (diacylglycerol O-acyltransferase 1)
- DGAT2 (diacylglycerol O-acyltransferase 2)
- ELOVL1 (ELOVL fatty acid elongase 1)
- ELOVL2 (ELOVL fatty acid elongase 2)
- ELOVL3 (ELOVL fatty acid elongase 3)
- ELOVL4 (ELOVL fatty acid elongase 4)
- ELOVL5 (ELOVL fatty acid elongase 5)
- ELOVL6 (ELOVL fatty acid elongase 6)
- ELOVL7 (ELOVL fatty acid elongase 7)
- FASN (fatty acid synthase)
- GK (glycerol kinase)
- GK2 (glycerol kinase 2)
- GK3 (glycerol kinase 3)
- GPAM (glycerol-3-phosphate acyltransferase, mitochondrial)
- GPAT2 (glycerol-3-phosphate acyltransferase 2, mitochondrial)
- GPAT3 (glycerol-3-phosphate acyltransferase 3)
- GPAT4 (glycerol-3-phosphate acyltransferase 4)
- GPD1 (glycerol-3-phosphate dehydrogenase 1)
- GPD1L (glycerol-3-phosphate dehydrogenase 1 like)
- HSD17B12 (hydroxysteroid 17-beta dehydrogenase 12)
- HSD17B3 (hydroxysteroid 17-beta dehydrogenase 3)
- LCLAT1 (lysocardiolipin acyltransferase 1)
- LPCAT1 (lysophosphatidylcholine acyltransferase 1)
- LPCAT4 (lysophosphatidylcholine acyltransferase 4)
- LPIN1 (lipin 1)
- LPIN2 (lipin 2)
- LPIN3 (lipin 3)
- SLC25A1 (solute carrier family 25 member 1)
- TECR (trans-2,3-enoyl-CoA reductase)
- TECRL (trans-2,3-enoyl-CoA reductase like)
